Organism: Pseudomonas aeruginosa PAO1
Source: Gene Ontology annotations
Aspect: biological process
Evidence codes: IBA biological aspect of ancestor; IEA electronic annotation

Genes annotated directly (4):
- crc (catabolite repression control protein): involved in, IBA
- mutY (A/G-specific adenine glycosylase): involved in, IEA; IBA
- mutM (formamidopyrimidine-DNA glycosylase): involved in, IEA; IBA
- PA4010 (3-methyladenine DNA glycosylase): involved in, IEA; IBA

Genes annotated directly: involved in, IEA (5):
- alkA (DNA-3-methyladenine glycosidase II)
- nth (endonuclease III)
- PA1193 (hypothetical protein)
- tag (DNA-3-methyladenine glycosidase I)
- ung (uracil-DNA glycosylase)

GO term: base-excision repair
In base excision repair, an altered base is removed by a DNA glycosylase enzyme, followed by excision of the resulting sugar phosphate. The small gap left in the DNA helix is filled in by the sequential action of DNA polymerase and DNA ligase.
Identifier: GO:0006284
Synonyms: BER
Parent terms: is a DNA repair
Child terms with annotated genes: base-excision repair, AP site formation (3)
